# CTNNB1 20615089 ChIP-ChIP FETAL BRAIN Human

Organism: Homo sapiens
Source: Enrichr library ChEA 2022
Set type: target genes near binding peaks of a transcription factor in ChIP experiments
Resource: https://maayanlab.cloud/chea3/

Genes (376):
AADAC, ABCG1, ADARB2, AFAP1, AHRR, AIFM3, AKNA, ALDH6A1, ALG1, ALKBH6, ALS2, AMACR, AMN, AMT, ANAPC2, ANKDD1A, ANKRD24, AP2S1, AP3S1, AP4M1, APAF1, APBB3, APIP, ARCN1, ARFGEF2,
ARHGEF5, ASH1L, ATG12, ATN1, ATP4B, AVP, BAG1, BAIAP2, BAIAP3, BCAS1, BDKRB2, BPHL, BRSK2, CABIN1, CACNA1B, CADM3, CAPZA1, CBFA2T3, CCL24, CCM2, CD9, CDC42EP5, CHCHD5, CHMP5, CHUK,
CIC, CIMAP1C, CLDND2, CLIP3, CLN3, CMIP, COL20A1, CPNE1, CREB3, CSAG3, CSNK2B, CSRNP2, CST11, CWF19L1, CX3CR1, CYB561D2, CYP2A6, CYP2A7, DAXX, DCUN1D2, DDRGK1, DEDD, DEDD2, DEFA6, DEFB104A,
DERL3, DGCR8, DHX8, DIP2C, DLG5, DLGAP4, DMRTC1, DNAL4, DOCK3, DOK7, DRC4, DUX4, DYNLRB1, EBPL, ECE2, EDA2R, EFCAB6, ELAVL2, ELMO2, EMG1, ENAH, ENO2, EPHB3, EPN2, ERP29,
ESPN, ETFB, ETFDH, EXOC2, F8A1, FAM86B1, FAM90A10, FAM90A9, FAU, FCHSD1, FCRL2, FGFR1, FKBP15, FKBP6, FOSB, FOXD4L6, FOXO3, FRG1, FTSJ3, GAGE1, GAGE12H, GAGE12I, GAGE2A, GAGE4, GAGE8,
GATA1, GATA2, GEMIN6, GGT1, GIPC1, GLI2, GNG7, GNPTG, GOLT1A, GORASP1, GRIK5, GRK1, GSN, HDAC4, HDLBP, HS3ST6, IFITM3, IFT20, IGHMBP2, IMP4, INF2, ING4, ITPA, JMJD8, KAZALD1,
KCNH8, KIAA0753, KIFC3, KIR2DL1, KIR2DL3, KIR2DL5A, KIR2DL5B, KIR2DS1, KIR2DS2, KIR2DS4, KIR3DL1, KIR3DL2, KLK11, KRT17, KRT75, KRTAP24-1, LENG9, LIG3, LIN52, LINS1, LPIN2, LRRC55, LSS, LY6G5B, MAGED4,
MAN1B1, MAP3K6, MAS1, MAZ, MBTD1, MCM7, MDM2, MEA1, MGAT2, MIER2, MLLT10, MORN1, MRPL21, MRPL49, MRPS18B, MST1, MTMR1, MUC1, MUC4, MUC6, MYO18A, NAGPA, NBPF1, NBPF10, NBPF11,
NBPF14, NBPF20, NBPF3, NBPF8, NBR1, NFASC, NICN1, NLRP4, NOTCH4, NRGN, OPALIN, OPRL1, OR2T27, OR2T29, OR4N4, OR51D1, OR6B3, PARG, PARP6, PCDH1, PCDH9, PCDHGA8, PDCD6, PDE4DIP, PDHX,
PEG3, PEX6, PGBD5, PHF23, PHLDB1, PI4KA, PIGN, PLD3, PLEKHA4, PLEKHA6, PLEKHG4B, PLEKHG5, PLK1, PMM2, PMPCA, POLE, POLR2G, POM121, PPP1R10, PPP2R5D, PQBP1, PRKAR1B, PRMT5, PROP1, PRPF6,
PRPS1, PRRT2, PSMC5, PTDSS2, PTGER1, PTPN18, PTPRN2, PXMP2, RAB3D, RABL2A, RADIL, RANGRF, RARG, RASA4, RASD2, RASGEF1C, RASSF1, RBM12, RBM15B, REEP1, RGS19, RHOA, RIN2, RNF166, RNF208,
RPL36AL, RUMY1, SAMD10, SDC3, SENP3, SEPTIN9, SERPINB8, SERTAD3, SETD5, SEZ6, SGK2, SH2B3, SIRT6, SLC12A5, SLC25A35, SLC31A1, SLC35A4, SLC35H1, SLC44A4, SLC45A2, SLC47A1, SLC4A5, SLC9A3, SLC9D1, SNAP29,
SNRPB2, SNRPN, SNURF, SNX29, SNX32, SOX10, SP6, SPOCK1, SPON1, SPRED1, SPRY3, SRA1, SSNA1, ST3GAL4, ST7L, STT3A, TCTA, TEAD2, TGM5, TIMM17B, TLN1, TMEM116, TMEM140, TMEM186, TMEM209,
TMEM63C, TMEM8B, TMOD1, TMPRSS2, TNFAIP1, TNFRSF10D, TNFSF12, TNFSF12-TNFSF13, TNFSF13, TPST2, TRIM39, TRIM50, TRIM73, TRIM74, TTBK1, TTC21A, TXNDC17, UBA1, UBAP2L, UPK3B, UTP18, VIPR2, VMA22, VPS16, WDR24,
WIPI2, XAB2, XRRA1, ZBTB3, ZBTB4, ZFHX2, ZFP37, ZIM2, ZMYND10, ZNF239, ZNF420, ZNF462, ZNF512B, ZNF526, ZNF558, ZNF574, ZNF618, ZNF646, ZNF658, ZNF668, ZNF692, ZNF790, ZNF792, ZNHIT2, ZNRF1,
ZSCAN22

Study: PMID:20615089
